Organism: Saccharomyces cerevisiae S288C
Source: Gene Ontology annotations
Aspect: biological process
Evidence codes: IMP mutant phenotype

Genes annotated directly (1):
- BUB2 (Bub2p): involved in, IMP (has input CDC15) PMID:25658911

GO term: negative regulation of protein localization to mitotic spindle pole body
Any process that stops, prevents or reduces the frequency, rate or extent of protein localization to mitotic spindle pole body.
Identifier: GO:1902543
Synonyms: down regulation of protein localisation to mitotic spindle pole body; down regulation of protein localization to mitotic spindle pole body; down-regulation of protein localisation in mitotic spindle pole body; down-regulation of protein localisation to mitotic spindle pole body; down-regulation of protein localization to mitotic spindle pole body; downregulation of protein localisation to mitotic spindle pole body
Parent terms: is a negative regulation of protein localization to spindle pole body; is a regulation of protein localization to mitotic spindle pole body
Regulates: negatively regulates protein localization to mitotic spindle pole body
